# cytosol (GO:0005829)

Organism: Danio rerio
Source: FishEnrichr library GO Cellular Component 2018
Set type: genes annotated to a Gene Ontology cellular component

Genes (594):
acat2, aclya, aclyb, acmsd, aco2, acot11a, acot11b, acot12, acot7, ada, ada2a, ada2b, adka, adkb, agbl2, agbl5, agtpbp1, ahcy, ahcyl1, ahcyl2a, ahcyl2b, akap7, akr1a1a, akr1a1b, akr1b1.1,
alad, aldh1l1, amd1, aox5, aox6, apaf1, araf, arcn1a, arcn1b, arg1, arg2, arhgap10, arhgap17a, arhgap17b, arhgap5, arhgdia, arhgdig, arhgef10la, arhgef10lb, asl, asns, atg13, atg3, atg4a, atg4b,
bada, badb, bag6l, baiap2a, baiap2b, baiap2l1a, baiap2l1b, baiap2l2a, baiap2l2b, blm, bnip2, braf, brca2, btbd2a, btbd3a, btbd3b, btbd6a, btbd6b, calb1, calb2a, calb2b, camk1db, camk4, carm1, carm1l,
carnmt1, cdab, cdk14, cdk15, cdk19, cdk5, cdkn1ba, cdkn1bb, cerkl, cert1a, cert1b, cftr, cnp, cops4, cops5, cpox, cptp, crppa, cryz, cse1l, cst14a, cst14b, cth1, ctif, ctu1,
ctu2, cyld, cyld2, cyldl, dars1, dctpp1, ddx20, dennd1a, dennd1b, dhdh.1, dhdh.2, dhtkd1, dixdc1a, dixdc1b, dnaja1, dnaja2a, dnaja2b, dnajb13, dnajb1a, dnajb1b, dnajb4, dnajb5, dnajc2, dnajc6, dnm1l,
dph3, dpysl2b, dus1l, dus4l, dusp16, dusp22a, dusp22b, dusp3a, dusp3b, dusp6, dusp7, dusp8a, dusp8b, dvl1b, dvl2, dvl3, dvl3a, echdc1, eif3ha, eif3hb, esd, etf1a, etf1b, etfb, exo5,
farsa, fbp1a, fbp1b, fbp2, fbxl17, fbxl18, fbxl3a, fbxl3b, fbxl3l, fgf1a, fyna, g3bp1, g3bp2a, g3bp2b, gabarapa, gabarapb, gabarapl2, gak, galk1, galk2, gapdh, gapdhs, gart, gba3, gck,
gckr, ghra, ghrb, glrx2, gltpb, gltpd2b, gmps, gng2, golph3, golph3l, got1, got1l1, gphna, gphnb, gpia, gpib, grhpra, grhprb, gsr, gss, guk1a, guk1b, gys2, hars, haus1,
helz, hikeshi, hk1, hk2, hkdc1, hmgcll1, hsbp1a, hsbp1l1, hsc70, hsp70, hsp70l, hspa14, hspa4a, hspa4b, hspa4l, hspa8, hspd1, hsph1, hycc1, iars2, ifit10, ifit11, ifit12, ifit14, ifit15,
ifit16, ifit8, ifit9, igbp1, inpp5b, inpp5ka, inpp5kb, ints11, ipo11, ipo7, ipo8, ipo9, irs1, irs2a, irs2b, irs4a, isca2, klhl3, kpna1, kpna5, kpna6, ksr2, lepr, lhpp, LOC100331149,
LOC100332293, LOC100334085, LOC556054, LOC571865, LOC572297, lrch3, lrguk, lrrc23, lsg1, map1aa, map1ab, map1b, map1lc3a, map1lc3b, map1lc3c, map1lc3cl, map1sa, map1sb, mapda, mars1, mat1a, mat2aa, mat2ab, mat2al, mbip,
mdh1aa, mecp2, meis1b, mif4gda, mif4gdb, mindy1, mindy2, mocs2, mocs3, mov10a, mov10b.2, mtap, mthfd1a, mthfd2, mthfd2l, mthfr, mtmr2, mtr, mtrr, mvda, mvk, naa50, naprt, ncf1, ndor1,
ndufab1a, ndufab1b, neu3, nfat5a, nfat5b, nfatc1, nfatc2a, nfatc3a, nfatc3b, nfatc4, ngly1, nktr, nlrc3, nos1, nos2a, nos2b, nqo1, nrbp1, nrbp2a, nrbp2b, nrd1a, nrd1b, nsfl1c, nt5c1aa, nt5c1ab,
nt5c1ba, nt5c1bb, ntaq1, nubp1, nubp2, nudt12, nudt15, nudt17, ogdha, ogdhb, ogdhl, ompb, oplah, osbp, osbp2a, osbpl10b, osbpl11, osbpl1a, osbpl2a, osbpl2b, osbpl3a, osbpl3b, osbpl5, osbpl6, osbpl7,
osbpl9, pabpc1a, pabpc1l, pabpc4, pacrg, paics, park7, pask, pck1, pck2, pdcd4a, pdcd4b, pdcd5, pdxka, pdxkb, pdxp, pdzd11, pex1, pex5, pex5la, pex5lb, pex6, pfkfb1, pfkfb2a, pfkfb2b,
pfkfb3, pfkfb4a, pfkfb4b, pgk1, pgm1, pgm2, pgm2l1, pgm5, pgp, pgpep1, phpt1, pin1, pink1, pitpnaa, pla2g4aa, pla2g4ab, plekha3, plekha8, pmm2, pora, porb, ppef1, ppef2a, ppig, ppip5k1a,
ppip5k1b, ppip5k2, ppp2r2aa, ppp2r2ab, ppp2r2ba, ppp2r2bb, ppp2r2ca, ppp2r2cb, ppp2r2d, ppp2r5a, ppp2r5b, ppp2r5ca, ppp2r5cb, ppp2r5d, ppp2r5ea, ppp2r5eb, ppp3ca, ppp3cb, ppp5c, prdx1, prdx2, prdx4, prdx6, prep, prkar1aa,
prkar1ab, prkar1b, prkar2aa, prkar2ab, prkci, prkn, prmt1, prmt2, prmt3, prmt5, prmt6, prmt7, prmt8b, prmt9, psmd13, psmd4a, psmd4b, psme4a, psme4b, psmg2, ptges3a, ptges3b, ptrh2, pycr3, pyurf,
qars1, rabif, rack1, rad23aa, rad23ab, rad23b, raf1a, raf1b, rap1gds1, rassf9, rbm24a, rbm24b, rbms1a, rbms2a, rbms2b, rbms3, rel, rela, relb, rigi, rilpl1, riok1, riok2, riok3, rnf146,
rnf213b, rpe, rpe65c, rpia, rps18, rps3a, rrm2, rrm2b, rspo1, sb:cb81, scgn, sec23a, selenow1, sgtb, shmt1, si:ch1073-67j19, si:ch211-106a19, si:ch211-131k2, si:ch211-195b15, si:ch211-199o1, si:ch211-225b11, si:ch211-284e13, si:ch211-76l23, si:ch73-269m23, si:ch73-335l21,
si:dkey-175g6, si:dkey-180p18, si:dkey-191g9, si:dkey-19e4, si:dkey-21e13, si:dkey-27b3, si:dkey-4p15, si:dkey-51e6, si:dkey-76b14, si:dkey-96f10, si:dkeyp-100h4, siah1, sirt2, sirt5, skp2, smyd2a, smyd2b, snrnp48, snrpe, snx17, spg21, spry1, spry2, spry4, srgap2,
stac3, stard14, suclg1, supv3l1, tcima, telo2, tha1, thada, tiprl, tkfc, tor1, tp53rk, tpi1a, tpi1b, trappc3, txndc17, tymp, ube2g2, ubr4, ubxn2a, uck2a, uck2b, ugdh, ulk1b, ulk2,
urod, usp18, usp25, usp28, usp40, usp47, usp7, usp8, vars1, vars2, vcp, wdr4, wdr45, wdr45b, wdr81, wdr91, wipi1, wipi2, wnk1a, wnk1b, wnk2, wnk4b, xdh, yars2, zc3h15,
zfp36l1a, zfp36l1b, zfp36l2, zfyve28, zgc:101564, zgc:103586, zgc:110366, zgc:114130, zgc:122979, zgc:136493, zgc:136908, zgc:158689, zgc:162730, zgc:195001, zgc:56622, zgc:64002, zgc:92606, znf106a, znf106b
